Organism: Mus musculus (genes given as human orthologs)
Source: Harmonizome dataset MPO Gene-Phenotype Associations
Set type: phenotype
Association: gene-phenotype associations from phenotyping studies of knockout mice
Measurement: association by various assays depending on phenotype

Genes (63):
- LHFPL5 (LHFPL tetraspan subfamily member 5)
- LOC102723475 (potassium voltage-gated channel subfamily E regulatory subunit 1B)
- CACNG2 (calcium voltage-gated channel auxiliary subunit gamma 2)
- USH1G (USH1 protein network component sans)
- KCNQ1 (potassium voltage-gated channel subfamily Q member 1)
- SOX2 (SRY-box transcription factor 2)
- ATP2B2 (ATPase plasma membrane Ca2+ transporting 2)
- TMIE (transmembrane inner ear)
- SLC30A4 (solute carrier family 30 member 4)
- SEZ6 (seizure related 6 homolog)
- CHD7 (chromodomain helicase DNA binding protein 7)
- GABRB3 (gamma-aminobutyric acid type A receptor subunit beta3)
- PAH (phenylalanine hydroxylase)
- PJVK (pejvakin)
- TMPRSS3 (transmembrane serine protease 3)
- PTPRD (protein tyrosine phosphatase receptor type D)
- WFS1 (wolframin ER transmembrane glycoprotein)
- ARSA (arylsulfatase A)
- GRXCR1 (glutaredoxin and cysteine rich domain containing 1)
- NDUFS4 (NADH:ubiquinone oxidoreductase subunit S4)
- LAMA4 (laminin subunit alpha 4)
- S1PR2 (sphingosine-1-phosphate receptor 2)
- CYBA (cytochrome b-245 alpha chain)
- DBNL (drebrin like)
- CNTNAP1 (contactin associated protein 1)
- MYO7A (myosin VIIA)
- USH1C (USH1 protein network component harmonin)
- MCOLN3 (mucolipin TRP cation channel 3)
- PCDH15 (protocadherin related 15)
- ZDHHC17 (zDHHC palmitoyltransferase 17)
- MYO15A (myosin XVA)
- ATG4B (autophagy related 4B cysteine peptidase)
- HCN2 (hyperpolarization activated cyclic nucleotide gated potassium and sodium channel 2)
- NREP (neuronal regeneration related protein)
- WNT1 (Wnt family member 1)
- KCNMA1 (potassium calcium-activated channel subfamily M alpha 1)
- FOXI1 (forkhead box I1)
- NOX3 (NADPH oxidase 3)
- DOCK3 (dedicator of cytokinesis 3)
- ESPN (espin)
- SLC26A4 (solute carrier family 26 member 4)
- TNC (tenascin C)
- SLC6A8 (solute carrier family 6 member 8)
- WHRN (whirlin)
- DSCAM (DS cell adhesion molecule)
- GLRB (glycine receptor beta)
- APP (amyloid beta precursor protein)
- CLIC5 (CLIC family member 5)
- TBX10 (T-box transcription factor 10)
- CDH23 (cadherin related 23)
- OTOG (otogelin)
- LYST (lysosomal trafficking regulator)
- GRM8 (glutamate metabotropic receptor 8)
- LSAMP (limbic system associated membrane protein)
- BLOC1S6 (biogenesis of lysosomal organelles complex 1 subunit 6)
- GIT1 (GIT ArfGAP 1)
- KCNA1 (potassium voltage-gated channel subfamily A member 1)
- POU4F3 (POU class 4 homeobox 3)
- MYO6 (myosin VI)
- SPRED1 (sprouty related EVH1 domain containing 1)
- OTOP1 (otopetrin 1)
- MPZ (myelin protein zero)
- BLOC1S5 (biogenesis of lysosomal organelles complex 1 subunit 5)

Gene set: impaired swimming
reduced ability or inability to swim (Mammalian Phenotype Ontology, MP_0001522)
Link: http://www.informatics.jax.org/searches/Phat.cgi?id=MP:0001522
